Organism: Homo sapiens
Source: Harmonizome dataset TargetScan Predicted Nonconserved microRNA Targets
Set type: microRNA
Association: target gene-microRNA associations predicted using nonconserved miRNA seed sequences
Measurement: association by computational motif search

Genes (573):
CRLF3 ABCB10 IL36G TMEM9 FABP1 ANAPC4 FREM2 SCAF11 ZNF354C KIAA1143 CYP51A1 FLVCR1 PNRC1 UBA6 PNPT1 FANCL OFD1 SLC35A3 PGR SEC31A CELF2 SLC39A2 NFIL3 LSM14A IARS1
LY6G5C NDUFS5 SEC22C RADX CFAP61 SMIM13 AURKA ENPP4 PROS1 RBM41 AP3M1 FBXO42 MAD2L1 CCDC122 ZNF786 ZBTB41 MCAM PCDHB6 MTPAP PLET1 PITPNM3 MTMR9 WSCD2 TMED5 FAM174A
COL23A1 RBFA SYNJ2 RASSF5 TMEM108 POLRMT GPR137C TGDS COCH NUTM2F ADRB1 NUTM2G BCOR MOSPD1 FSTL5 ADAMTS9 KCNJ10 RHAG OTUD6B VGLL4 HMGB2 PTGER2 SLC2A13 KIF11 CDKL2
RLN1 SMC5 NDUFS1 SESN1 IRX2 CORIN PIGV NIFK RGPD5 UBR5 KCNH5 C3orf80 ASPH TESPA1 ANK3 TRIB1 TRIM36 LRRC31 LRRTM4 ZMAT3 OSBPL11 CD19 SAP18 GJA3 ZNF365
THUMPD1 USP39 MBOAT7 TOMM20 CD1D FHAD1 DAZAP2 TMEM132D RNF112 ZNF69 ATP8A2 QNG1 SVBP COMMD7 SLC6A14 HJV CDK1 FCRL2 CCNDBP1 NRDE2 TIPE1 TMEM79 GOT2 RGPD6 PPP1R13B
PARVA BEND7 EME1 GCC2 C22orf39 CCP110 ITGB3 LLPH RGPD4 RGPD8 KPNA4 KIAA0040 RGPD3 LOC100507462 ANO2 DBT DOHH PABIR2 CNNM3 TAFA1 ATF1 ABCC2 CNST PLEKHA2 GCM1
APOL1 APOL2 APOL3 APOL4 TRPC1 OTUD4 SLC6A19 RSPH4A IL11RA CDC40 TMCC3 ZNRF2 CAPZA1 NPTX1 HSPA13 TMEM68 ZNF140 DCAF4L1 ATAD2 PRSS23 PTTG1 CYP2R1 HMGN3 SLC44A1 VENTX
MRPL49 DAAM1 SH3GL2 EXOC5 WDTC1 ACP1 PNN FMN1 FAM3C EPHX3 SPIRE1 KLF6 VEGFA MCMDC2 PDK4 ZC2HC1A CEBPG USP37 MUCL3 NLRP8 AJAP1 TOPBP1 TSPAN2 DYNLL2 NUTM2A
GSPT2 LINC02694 STARD8 SLC35A1 TMEM196 PCDH10 PDE3A SDCBP PRR23C ERLIN2 PHOSPHO2-KLHL23 RNF146 TCEAL7 EIF1AY KLHL23 KRT40 MEF2B HAUS2 STAM2 TSEN34 BORCS8-MEF2B MBNL3 UBAC1 EPHA10 AK4
FAH TOR3A SLC22A23 WASHC2C MBL2 PCDHB13 ZC3HC1 OPN5 BEX4 PIK3R1 ARAP2 CD93 TPRA1 TSLIG3B SMAD9 WASHC2A BCL2L11 RPRD1A TMEM67 TBXT ARHGAP5 ZNF789 RMND5A CBLN2 RAD51C
ANKRD49 CLRN1 ZNF264 DCAF7 LHX3 ZNF493 ZNF793 GFI1 SAXO6 AMT ZYG11B NT5E FBXO5 KLHL28 DLAT RASSF2 ZFAND6 CFH CAV2 RNF19B OBI1 ST14 DBX2 LYPD6 IRX3
CDC14A TANK CREM TARP TP53AIP1 LIPG CCDC169 UTP25 DCAF16 KIF2A MED24 ALYREF IL17F GTPBP10 PSMA8 FBXO4 IVL ANKS1B DIDO1 RPS10-NUDT3 UNC45A SPCS2 SPIN2B FGFBP3 PCDH7
EPHA5 FGR CR1 SPIN1 SV2A NUDT3 TIFA SNIP1 GNAI1 STBD1 BRD8 NRBF2 TFAP2C CTCF TXNDC15 DOCK4 KLHL9 KANSL1L DENR WDR20 EDN3 GZF1 RUNX1 RIC3 CLDN12
STRIP1 PTPRC FBXO9 BLOC1S4 SRSF8 CCSER1 LILRB2 SEMA6D RNF11 NAMPT BMF PTP4A1 CYCS ZNF283 BOD1L1 SMARCE1 EFHC2 CLIC2 PLAT CACYBP RAPH1 KLHL2 MYO10 PRR27 B4GALT1
BPIFA1 MMP11 STAG3L4 DNAJB3P PELO ADGRF5 FZD8 DNAJC21 F2R HHLA1 RASSF8 PTH2R PDHA1 LHX8 PPHLN1 SMIM18 ERO1A ZNF549 MTAP TRAPPC6B SLC25A2 TIMM10B RRAS2 COMMD8 IGBP1
VTA1 MS4A4A PI15 AP5M1 S100B ATF7IP TADA2B DCLK1 MFSD2A IFIT1 PRKCQ FIBIN SMAD6 LYRM7 SIAH1 SERINC1 GNG4 PRP4K TAOK1 RHOU NEK11 ZNF100 SLC28A3 OTULINL MAP3K7
TCAIM DGKQ DSTYK PLAG1 CCN4 TP53INP1 MDFIC SFXN2 EN2 NOL9 FMN2 TBCCD1 C6 MPP7 SELENOS SPHKAP ZNF266 MYO18B MXRA7 NT5M CEP135 KDM7A HOOK1 SYTL4 ZNF280D
EXTL3 CASP8AP2 SSBP2 DHX9 NDNF DENND1B FBXO47 ACOT2 AZI2 KCNK2 ZNF248 GRM5 STXBP6 THSD7B WDR17 PDS5B ALG2 CARF PRKX VEZT SUCLG2 RIOK1 NSRP1 ARID1B PROX1
ZNF611 ZNF581 CACHD1 USP42 USP11 AP4E1 FAM161A LRIT2 DUOX2 ZNF519 ASAP1 CHUK NICN1 ISCU NSMCE3 INSIG2 C3orf38 TRIM9 CCDC88C CCR2 RAB3IP RGS7 GARRE1 GNL3L ADGRL3
ZNF527 RNF144B HAPLN3 RPEL1 DGAT1 ZCCHC2 FYRD1 CACNA1I ACOT1 PWWP2A P2RY2 RPE MAP3K15 HOXB7 MANEA PRRG1 NFE2L3 SPIN3 RLIG1 ESM1 PLEKHG1 PCDH1 VAC14 ZNF780A SHROOM2
TBC1D20 OCLM TM4SF20 PGGT1B LAMTOR3 ZNF674 CYB5R4 ARL6IP6 ZNF112 AGPAT3 ZNF229 TMEM255A BCCIP FUBP1 MEIS1 KIAA0825 DAGLB WIF1 KLHL13 SLK PGM2L1 TMEM53 CRK STXBP3 FAM110B
SNAP23 NHLRC2 TLR7 PTER SH3BP5L RECK CDK12 CLCN5 TNFSF9 ATM PITPNM1 FAM177B MCPH1 AGAP3 MAP3K14 MGAT4A TAS2R20 ZNF566 PCSK2 CDC6 ADK BMP6 CD164 STAM BMPR1B
COL19A1 SIK3 SLC11A2 SLC23A3 GNAZ IPO11 SMIM15 RGS4 SRPK3 CCPG1 ACE2 FAM227A TRIP11 PPAT BRD1 IL17RA SORL1 PLPP1 COL11A1 ITGB8 ANO4 ZMYM2 CLLU1

Gene set: hsa-miR-3941
Link: http://www.targetscan.org/cgi-bin/targetscan/vert_70/targetscan.cgi?mirg=hsa-miR-3941
